autosomal recessive cutis laxa type IIA
Homo sapiens, Alliance of Genome Resources disease annotations

An autosomal recessive cutis laxa type II classic type that has material basis in homozygous or compound heterozygous mutations in the ATP6V0A2 gene on chromosome 12q24.

Identifier: DOID:0070134
Synonyms: ARCL2; ARCL2A; cutis laxa, Debre type; Cutis Laxa With Bone Dystrophy; CUTIS LAXA WITH CONGENITAL DISORDER OF GLYCOSYLATION; Cutis Laxa With Growth And Developmental Delay
Parent terms: is a autosomal recessive cutis laxa type II classic type
Evidence codes: IAGP association of genotype and phenotype

Associated genes (1):
- ATP6V0A2 (ATPase H+ transporting V0 subunit a2): implicated, IAGP
